Organism: Xenopus tropicalis
Source: Gene Ontology annotations
Aspect: cellular component
Evidence codes: IBA biological aspect of ancestor

Genes annotated directly: part of, IBA (6):
- ctnnbip1 (catenin beta interacting protein 1)
- apc (adenomatous polyposis coli)
- gsk3b (glycogen synthase kinase 3 beta)
- axin2 (axin 2)
- apc2 (adenomatosis polyposis coli 2)
- LOC116406464

GO term: beta-catenin destruction complex
A cytoplasmic protein complex containing glycogen synthase kinase-3-beta (GSK-3-beta), the adenomatous polyposis coli protein (APC), and the scaffolding protein axin, among others; phosphorylates beta-catenin, targets it for degradation by the proteasome.
Identifier: GO:0030877
Synonyms: APC-Axin-1-beta-catenin complex; Axin-APC-beta-catenin-GSK3B complex; BDC; beta-catenin degradation complex
Parent terms: is a intracellular protein-containing complex; is a catalytic complex
